TCF3 (transcription factor 3) (part 3 of 7)
Homo sapiens, UniBind robust binding sites

Method: ChIP-seq peaks with a well-placed motif match, within 1000 bases of a transcription start site; from most of the collection's experiments

Genes with a site, most supported first, continued:
AP003306.2, INTS5, TMEM179B, STX5, STX5-DT, TEX54, WDR74, RTN3, ZFTA, SPINDOC, VEGFB, AP001453.1, AP001453.2, BAD, GPR137, TRMT112, AP005273.1, RASGRP2, MEN1, CDC42BPG, TM7SF2, AP003068.1, ZNHIT2, AP003068.3, ENSG00000278952,
SYVN1, SPDYC, CAPN1-AS1, SLC22A20P, POLA2, ENSG00000285816, AP000944.6, CDC42EP2, LOC105369344, TIGD3, ENSG00000289231, FRMD8, ENSG00000277599, MIR612, ENSG00000275948, ENSG00000290061, ZNRD2, ENSG00000260233, FAM89B, MAP3K11, AP5B1, CFL1, C11orf68, DRAP1, SART1,
BANF1, EIF1AD, GAL3ST3, SF3B2, AP001107.5, MRPL11, PELI3, DPP3, ENSG00000255517, RBM4B, KDM2A, RPS6KB2, TMEM134, CDK2AP2, ENSG00000289343, GSTP1, ENSG00000289908, TESMIN, CPT1A, ENSG00000255606, PPFIA1, ENSG00000289074, CTTN, ENSG00000246889, SHANK2,
NADSYN1, KRTAP5-14P, RNF121, XNDC1N, XNDC1N-ZNF705EP-ALG1L9P, LAMTOR1, ANAPC15, INPPL1, CLPB, MIR139, PDE2A, STARD10, ATG16L2, P2RY6, ARHGEF17, FAM168A, PLEKHB1, PAAF1, COA4, LOC100421622, PGM2L1, AP001085.1, MIR548AL, SPCS2, XRRA1,
SLCO2B1, ENSG00000255136, TPBGL, KLHL35, GDPD5, LINC02761, THAP12, GVQW3, EMSY, EMSY-DT, AP001189.5, LRRC32, CAPN5, PAK1, AP003680.1, AQP11, PRCP, DDIAS, PCF11, CREBZF, CCDC83, ENSG00000279742, ME3, FZD4, RAB38,
LOC101929174, SMCO4, TAF1D, BKGD, ENSG00000284057, MRE11, ANKRD49, SRSF8, ENSG00000245552, BIRC3, AASDHPPT, KBTBD3, RAB39A, ACAT1, AP002433.1, NPAT, ATM, POGLUT3, ZC3H12C, ENSG00000290078, FDX1, PPP2R1B, DIXDC1, DLAT, USP28,
ZPR1, ENSG00000235910, AP000936.1, SIDT2, AP000757.2, TMPRSS13, SMIM35, JAML, AP001267.2, KMT2A, ENSG00000255239, DDX6, AP004609.3, CENATAC, ENSG00000255121, RPS25, TRAPPC4, ENSG00000283704, ENSG00000289124, C1QTNF5, NECTIN1-AS1, OAF, ARHGEF12, GRIK4, TBCEL,
SORL1-AS1, HSPA8, LOC124900305, GRAMD1B, VWA5A, FYRD1, MSANTD2, MSANTD2-AS1, EI24, AP000842.1, NFRKB, SNX19, VPS26B, NCAPD3, ACAD8, THYN1, KDM5A, WNK1, ENSG00000289832, ITFG2-AS1, ITFG2, ENSG00000258325, ENSG00000289980, AC005912.2, ENSG00000242444,
ENSG00000289105, FERRY3, RAD51AP1, PLEKHG6, RN7SL391P, NCAPD2, MRPL51, ENSG00000269968, CHD4, MLF2, GPR162, GNB3, CDCA3, USP5, TPI1, LRRC23, C12orf57, RNU7-1, U47924.2, U47924.1, LPCAT3, SLC2A3, NECAP1, ENSG00000279865, FAM90A1,
ALG1L10P, FAM86FP, AC092745.5, ENSG00000256552, RIMKLB, AC006581.1, LINC00612, A2M-AS1, ENSG00000214826, CLEC12A, GABARAPL1, YBX3, ETV6, MANSC1, ENSG00000290048, APOLD1, ARHGDIB, DERA, RECQL, GOLT1B, ST8SIA1, ENSG00000250166, C2CD5, ETNK1, ETNK1-DT,
RN7SL38P, AC087239.1, ENSG00000289928, AC022509.3, AC009511.2, FAR2, FAR2-AS1, DENND5B, DENND5B-AS1, RESF1, BICD1, BICD1-AS1, DNM1L, CPNE8, ENSG00000257718, TMEM117, PLEKHA8P1, ANO6, ENSG00000273015, AC025031.4, PCED1B-AS1, RAPGEF3, HDAC7, VDR, AC121338.2,
CCDC184, ZNF641, AC090115.1, ADCY6, ADCY6-DT, DDN-AS1, PRKAG1, RHEBL1, TUBA1A, TUBA1C, ENSG00000258101, SPATS2, TMBIM6, NCKAP5L, BCDIN3D-AS1, BCDIN3D, LINC02395, AQP6, ASIC1, COX14, AC074032.1, CERS5, LIMA1, LARP4, SLC11A2,
SMAGP, BIN2, SCN8A, ENSG00000257389, TNS2-AS1, SPRYD3, RARG, PFDN5, ENSG00000288663, MYG1, MYG1-AS1, SP1, PCBP2, CISTR, HOTAIR, ZNF385A, AC079313.2, NCKAP1L, TMT1B, GDF11, DNAJC14, TMEM198B, RAB5B, IKZF4, RPS26,
AC034102.3, RPL41, ZC3H10, MYL6, MYL6B-AS1, RNF41, ANKRD52, IL23A, BAZ2A, HSD17B6, PRIM1, NEMP1, NAB2, STAT6, SHMT2, COXFA4L2, R3HDM2, R3HDM2-DT, INHBE, MBD6, PIP4K2C, AGAP2, MARCHF9, TSFM, CTDSP2,
LINC03235, LOC101927608, MON2, XPOT, AC025262.4, MSRB3, TMBIM4, ENSG00000228144, IRAK3, IFNG-AS1, CCT2, MIR3913-1, MIR3913-2, BEST3, FAABTP, ATXN7L3B, AC025257.1, GLIPR1, SYT1, METTL25, TMTC2, AC091214.1, RNU6-148P, MRPL2P1, LINC01619,
ENSG00000245904, BTG1, ENSG00000205056, EEA1, LOC105369908, AC138123.1, NUDT4, ENSG00000257252, MIR5700, TMCC3, LTA4H, NEDD1, LINC02453, IKBIP, CHPT1, NT5DC3, ENSG00000257327, SLC41A2, NOPCHAP1, WASHC4, ENSG00000277715, TCP11L2, RPL30P12, TMEM263, PWP1,
PRDM4, FICD, LINC01498, SSH1, SVOP, ENSG00000279630, AC007637.1, ACACB, FAM222A, GLTP, AC007834.1, GPN3, FAM216A, VPS29, RAD9B, ENSG00000278993, PPTC7, VHRT, ENSG00000257767, NAA25, RPL7AP60, OAS1, OAS3, CFAP73, AC079384.2,
LINC00173, SPRING1, AC084291.1, KSR2, RFC5, ENSG00000256311, RAB35, RAB35-AS1, GCN1, PXN, RNU4-1, COQ5, RNF10, LOC128071547, UNC119B, ENSG00000286493, ENSG00000279001, P2RX4, ANAPC5, RNF34, RHOF, LINC02985, MLXIP, VPS33A, ENSG00000256861,
CLIP1, HCAR1, DENR, HIP1R, ENSG00000280138, PITPNM2, SBNO1-AS1, RILPL1, DDX55, DNAH10, CCDC92, ENSG00000279527, NCOR2, SCARB1, SLC15A4, ENSG00000279581, ENSG00000255992, AC137590.1, NOC4L, DDX51, ENSG00000280287, PXMP2, POLE, ENSG00000256632, RNA5SP379,
ANKLE2, ZNF84, ZNF84-DT, ZMYM5, AL355001.2, CRYL1, IFT88, LOC105370103, AL512652.1, LATS2, LOC101928764, ENSG00000236953, MICU2, FGF9, ENSG00000289860, LINC00327, PARP4, ATP12A, RNF6, AL138966.2, CDK8, USP12, LINC00543, ENSG00000289302, ENSG00000237879,
BRCA2, ZAR1L, N4BP2L1, PDS5B, AL138820.1, STARD13, NBEA, CCDC169, CCDC169-SOHLH2, SPART-AS1, ALG5, EXOSC8, SLC25A15, RGCC, VWA8, VWA8-AS1, DGKH, CHCHD2P11, EPSTI1, CCDC122, LACC1, TSC22D1, COG3, LRCH1, RB1,
ENSG00000287599, ENSG00000176882, EBPL, KPNA3, INTS6, RPS4XP16, DHRS12, ENSG00000231856, ENSG00000290856, SUGT1, SUGT1-DT, DIAPH3, KLF5, KLF12, UCHL3, ENSG00000261553, LMO7, LMO7-AS1, KCTD12, FBXL3, MYCBP2-AS1, AC001226.1, RBM26, RBM26-AS1, SLITRK5,
MIR4500HG, GPR180, FARP1, MIR623, TEX30, ERCC5, EFNB2, ARGLU1, ENSG00000272274, LIG4, LOC101927712, ENSG00000289010, RAB20, ING1, PCID2, CUL4A, LAMP1, GRTP1, ADPRHL1, DCUN1D2, AL442125.1, TFDP1, TMEM255B, ENSG00000233695, CHAMP1,
TEP1, ANG, RNASE4, ENSG00000259171, NDRG2, ZNF219, SALL2, TRAV5, TRAV31, ABHD4, AC243965.2, SLC7A7, CDH24, LOC105370705, PABPN1, ZFHX2, DHRS4, DHRS4-AS1, DHRS4L1, PCK2, RNF31, PSME2, ENSG00000259529, IPO4, AL136295.17,
CIDEB, KHNYN, CBLN3, CTSG, SCFD1, AP4S1, STRN3, HECTD1, SPTSSA, CFL2, BAZ1A-AS1, TRAPPC6B, LOC105370460, DORIP1, ENSG00000258633, FKBP3, MIS18BP1, DNAAF2, KLHDC1, KLHDC2, RN7SL2, AL627171.1, ENSG00000282885, SOS2, CDKL1,
AL359397.1, ATL1, SAV1, ENSG00000289866, LOC105370489, NIN, PYGL, FRMD6, ENSG00000258537, RTRAF, NID2, TXNDC16, GPR137C, GNPNAT1, GNPNAT1-DT, AL163953.1, CNIH1, LGALS3, AP5M1, EXOC5, ARID4A, PSMA3-AS1, TIMM9, KIAA0586, DACT1,
DAAM1, PCNX4, PCNX4-DT, MNAT1, TRMT5, SLC38A6, PRKCH, PRKCH-AS1, LINC03033, HIF1A-AS3, ENSG00000186369, AL390816.2, SGPP1, ESR2, AL161756.1, MTHFD1, ENSG00000234911, AKAP5, SPTB, FNTB, MAX, AL355076.2, GPHN, PALS1, PLEKHH1,
RDH11, ENSG00000258623, AL133313.1, LOC107984709, ACTN1, SLC39A9, ERH, SUSD6, AL133445.2, SRSF5, MAP3K9, MAP3K9-DT, PCNX1, AC004825.2, SIPA1L1, SNORD56B, DCAF4, RBM25, ENSG00000258813, ENSG00000258376, RIOX1, ACOT4, ENSG00000288797, MIDEAS-AS1, ZNF410,
ALDH6A1, LIN52, PROX2, DLST, RPS6KL1, FOS, BATF, TTLL5, ERG28, TGFB3, AC016526.2, ESRRB, ENSG00000258569, AF111169.2, TMEM63C, AHSA1, VIPAS39, SPTLC2, ENSG00000284959, AL136040.2, GTF2A1, GTF2A1-AS1, STON2, GALC, GPR65,
EML5, ENSG00000258752, TDP1, PSMC1, LINC00642, AL139193.1, DGLUCY, AL135818.2, ENSG00000258446, PPP4R3A, ATXN3, RIN3, SCARNA13, ENSG00000275033, ATG2B, GSKIP, PAPOLA, ENSG00000260806, SETD3, AL160313.1, EVL, MIR151B, ENSG00000258666, WARS1, WDR25,
ENSG00000258620, RN7SKP92, LINC02285, LOC124903386, DYNC1H1, ANKRD9, MIR4309, LINC02323, RCOR1, TNFAIP2, ENSG00000259717, ENSG00000289917, PPP1R13B, PPP1R13B-DT, RNU6-684P, AL583722.3, INF2, AL583722.2, AKT1, MTA1, MTA1-DT, AL928654.2, CRIP2, CRIP1, IGHVIII-26-1,
IGHV4-34, IGHV3-72, NIPA1, MKRN3, KATNBL1, LPCAT4, MEIS2, SPRED1, FSIP1, LOC105370941, IVD, DLL4, ITPKA, LTK, TYRO3, AC073657.1, MAPKBP1, LOC105370792, SPTBN5, TMEM87A, GANC, CAPN3, HAUS2, LRRC57, ENSG00000285942,
STARD9, TTBK2, UBR1, TMEM62, AC068724.1, TUBGCP4, ZSCAN29, ENSG00000262560, SERINC4, CTDSPL2, ENSG00000259595, AFG2B, SQOR, SLC12A1, MYEF2, CTXN2, FBN1, FBN1-DT, SLC27A2, GABPB1, ENSG00000244879, USP8, SPPL2A, DMXL2, TMOD3,
ENSG00000259632, LEO1, MAPK6-DT, ENSG00000259709, MYO5C, MYO5A, ARPP19, ENSG00000287500, ONECUT1, RFX7, AC018904.2, BNIP2, ANXA2, LACTB, RPS27L, APH1B, USP3-AS1, HERC1, SNX1, PLEKHO2, ENSG00000249240, AC069368.2, PDCD7, DPP8, MIR4512,
ZWILCH, RPL4, SMAD3-AS1, MAP2K5, MAP2K5-DT, CALML4, THSD4, CT62, CELF6, ARIH1, ENSG00000261423, STOML1, CCDC33-AS1, AC090826.2, ENSG00000277718, CLK3, AC100835.1, EDC3, CYP1A1, CSK, MIR4513, SCAMP2, SIN3A, AC105137.2, SNX33,
UBE2Q2, FBXO22, ETFA, AC027243.1, TSPAN3, AC104758.2, IDH3A, CHRNA5, AC015871.7, ZFAND6, ABHD17C, MESD, ENSG00000277782, LOC128071545, ENSG00000286488, STARD5, LOC105370921, EFL1, SAXO2, AP3B2, C15orf40, ENSG00000288850, ENSG00000260608, BTBD1, MIR4515,
TM6SF1, AC024270.5, HDGFL3, UBE2Q2P1, LINC00933, ENSG00000254779, LOC105370947, WDR73, AKAP13, MIR7706, LOC105371031, RHCG, MESP1, MESP2, AP3S2, ENSG00000259685, SEMA4B, RN7SL736P, ZNF774, CRTC3, FURIN, FES, VPS33B, VPS33B-DT, AC068831.6,
ENSG00000284946, ENSG00000258665, CRAT37, FAM174B, ENSG00000289200, CHD2, MCTP2, SYNM, AC015712.1, GCAWKR, LRRK1, AC019254.2, AC019254.1, CHSY1, SNRPA1, SNRPA1-DT, ENSG00000289271, LOC124903567, TM2D3, RN7SL209P, LUC7L, DECR2, METTL26, HAGHL, UBE2I,
AC120498.9, UNKL-AS1, CRAMP1, IFT140, NME3, NUBP2, SPSB3, MSRB1, NDUFB10, SNORA10, SYNGR3, AC005606.2, PGP, ENSG00000260778, ABCA3, ABCA17P, CCNF, TEDC2, ENSG00000260874, TBC1D24, AMDHD2, CEMP1, ENSG00000215154, LOC652276, FLYWCH2,
KREMEN2, CLDN6, HCFC1R1, THOC6, LOC100128770, BICDL2, LOC124900372, ZNF213, ZNF213-AS1, AC108134.2, AJ003147.1, ZNF263, ZNF174, NLRC3, CREBBP, ADCY9, LOC105371062, UBALD1, ENSG00000285952, ROGDI, UBN1, GLYR1, ALG1, ENSG00000140650, TMEM186,
AC133065.1, ENSG00000280153, ENSG00000262420, ZC3H7A, GSPT1, SNX29, NPIPB2, ERCC4, MIR193BHG, MIR365A, SMG1P3, ENSG00000291073, METTL9, EEF2K, SMG1P1, RRN3P3, ENSG00000291060, USP31, SCNN1G, GGA2, LINC02175, LOC100421173, ATXN2L, AC133550.3, ATP2A1,
CD19, NFATC2IP, LAT, C16orf54, AC009133.3, KIF22, MVP, CDIPT, CDIPTOSP, AC120114.2, TMEM219, PPP4C, TBX6, ENSG00000261416, ENSG00000280137, ZNF771, ITGAL, ZNF688, AC002310.2, SRCAP, SRCAP-AS1, MIR4519, CTF1, FBXL19, FBXL19-AS1,
HSD3B7, ZNF668, ZNF646, ENSG00000280160, PYCARD, PYCARD-AS1, ZNF843, AC026471.1, AC074050.2, CLUHP3, SHCBP1, ORC6, DNAJA2, DNAJA2-DT, NETO2, N4BP1, ENSG00000289119, CNEP1R1, HEATR3, ENSG00000259843, ENSG00000260249, NOD2, CYLD, CYLD-AS1, MIR3181,
RPGRIP1L, FTO, AMFR, OGFOD1, NUDT21, ENSG00000260549, ENSG00000291105, MIR138-2, AC012181.2, NLRC5, CPNE2, ENSG00000260148, PSME3IP1, RSPRY1, ARL2BP, PLLP, CX3CL1, CCL17, ADGRG1, KATNB1, ENSG00000288753, KIFC3, LOC388282, CFAP263, AC010542.4,
CKLF, CKLF-CMTM1, CMTM4, NAE1, CES4A, ENSG00000289415, CBFB, HSF4, NOL3, MATCAP1, E2F4, ELMO3, FHOD1, RNU1-123P, HSD11B2, AC009061.1, ENKD1, C16orf86, NUTF2, ENSG00000289618, SLC7A6OS, PRMT7, SNTB2, PDF, NIP7,
COG8, CYB5B, NQO1, NQO1-DT, NOB1, MIR140, ENSG00000260537, ST3GAL2, COG4, SF3B3, VAC14, ENSG00000279123, ZNF23, ENSG00000247324, ZNF19, AC009097.4, ZNF821, ZFHX3-AS1, LINC01572, ZFHX3, PSMD7, PSMD7-DT, AC009163.7, TMEM170A, ENSG00000261717,
CHST6, TMEM231, AC025287.2, KARS1, ENSG00000166848, MON1B, ENSG00000260479, DYNLRB2, ENSG00000259867, CMC2, CENPN, ENSG00000286221, SDR42E1, MLYCD, OSGIN1, AC040169.3, WFDC1, ZDHHC7, KIAA0513, ENSG00000289551, CLMB, ENSG00000268804, C16orf95, C16orf95-DT, FBXO31,
SLC7A5, ENSG00000260443, MIR5189, CYBA, PIEZO1-AS1, PIEZO1, AC135782.2, AC135782.3, LINC00304, ZNF778, ZNF778-DT, AC092120.1, VPS9D1, ZNF276, TUBB3, DRC4, PRDM7, GEMIN4, DBIL5P, GLOD4, MRM3, AC144836.1, DPH1, HIC1, MNT,
PAFAH1B1, CTNS, SHPK, ENSG00000262304, CAMKK1, AC087292.1, MYBBP1A, ARRB2, MINK1, RNF167, SLC25A11, SPAG7, AC004771.4, ENSG00000262678, DHX33, ENSG00000262099, NLRP1, BACC1, ACADVL, GABARAP, ENSG00000279641, YBX2, EIF5A, NEURL4, PLSCR3,
ENSG00000181222, TNFSF12, TNFSF12-TNFSF13, MPDU1, MPDU1-AS1, SOX15, FXR2, WRAP53, TP53, CYB5D1, RNF227, CNTROB, TRAPPC1, ALOXE3, ENSG00000288993, PER1, TMEM107, ENSG00000266824, ENSG00000279152, BORCS6, NDEL1, PIK3R6, ZNF18, ENSG00000289910, AC005224.1,
TRPV2, ENSG00000239203, MPRIP, AC104024.4, MED9, PEMT, ENSG00000274836, RAI1, ALKBH5, AC087164.1, LLGL1, FLII, PRPSAP2, B9D1, AC124066.1, ALDH3A1, ULK2, AC015726.2, USP22, ENSG00000289453, KCNJ12, TMEM97, UNC119, SPAG5, ENSG00000227543,
PROCA1, RAB34, RPL23A, ERAL1, PHF12, MYO18A, TAOK1, AC068025.1, MIR4523, GIT1, ENSG00000263370, BLMH, AC011840.3, ENSG00000279431, AC127024.2, ATAD5, NF1, MIR4733HG, EVI2A, RHOT1, LNCMB1, MYO1D, MYO1D-DT, NLE1, SLFN13,
ENSG00000267312, PEX12, AP2B1, MMP28, ZNHIT3, PIGW, MYO19, GGNBP2, DUSP14, ENSG00000289110, SYNRG, AC243585.2, ARHGAP23, LASP1, PLXDC1, CACNB1, FBXL20, AC005288.1, ENSG00000214546, STARD3, IKZF3, THRA, MSL1, CASC3, ENSG00000287644,
RARA-AS1, KRTAP16-1, KRT17, JUP, ACLY, CNP, KAT2A, GHDC, STAT3, HSD17B1-AS1, MLX, TUBG2, PLEKHH3, CNTNAP1, CCR10, RPL27, ENSG00000267340, ENSG00000279602, DHX8, ETV4, DUSP3, LSM12, G6PC3, TMUB2, ASB16-AS1,
ATXN7L3, EFTUD2, DNAAF19, DCAKD, PLCD3, HEXIM1, AC142472.1, ENSG00000267121, FMNL1, MAP3K14, ENSG00000291175, ENSG00000264070, MAPT, KANSL1, KANSL1-AS1, ITGB3, ENSG00000259753, AC068234.3, TBKBP1, LRRC46, MRPL10, SCRN2, SP2, ENSG00000264920, CDK5RAP3,
COPZ2, MIR152, TTLL6, ATP5MC1, PHOSPHO1, FLJ40194, PHB1, MIR6165, NXPH3, SPOP, ANKRD40, AC005920.1, AC005920.3, SPAG9, MBTD1, COX11, STXBP4, TRIM25, AC015912.3, COIL, AKAP1-DT, MSI2, SRSF1, ENSG00000266086, LPO,
MIR4736, RNF43, TEX14, IGBP1C, PRR11, SKA2, DHX40, AC025048.1, CHCT1, BCAS3, MRC2, LOC107985020, MARCHF10, MARCHF10-DT, TANC2, AC005972.3, ACE, ENSG00000285947, AC127029.2, PRR29, PRR29-AS1, DDX5, CEP95, SMURF2, AC005332.5,
AC005332.1, SLC16A6, SLC39A11, SSTR2, ENSG00000264860, ENSG00000265469, COG1, DNAI2, AC103809.1, RNA5SP448, GPRC5C, CD300A, NHERF1, ENSG00000266036, MIR3615, HID1, ENSG00000270993, ARMC7, ENSG00000279035, SUMO2, ENSG00000228007, AC011933.4, MIR6785, CASKIN2, SMIM5,
ITGB4, UNC13D, WBP2, TRIM47, SRP68, EXOC7, AANAT, CYGB, AC015802.5, LOC105274304, AC016168.1, SEPTIN9-DT, TNRC6C, TK1, AFMID, SOCS3, SOCS3-DT, PGS1, ENSG00000267432, SCAT1, CYTH1, CBX8, AC100791.2, CBX4, LOC124904072,
GAA, BAIAP2, PVALEF, ENSG00000260005, TMEM105, ENSG00000289913, BAHCC1, MIR4740, ENSG00000278200, ENSG00000289140, ACTG1, ENSG00000289182, AC139149.1, TSPAN10, OXLD1, HGS, ARL16, ANAPC11, ALYREF, AC145207.1, LRRC45, RAC3, DCXR, DCXR-DT, FASN,
SLC16A3, MIR6787, CSNK1D, ENSG00000287737, SECTM1, FOXK2, AC124283.1, RAB40B, ENSG00000289945, TBCD, QTGAL, THOC1, ENSG00000263884, AP000919.4, LPIN2, MYL12A, AP005329.3, ENSG00000177337, ZBTB14, TWSG1, TWSG1-DT, AP001033.3, RALBP1, VAPA, GNAL,
CHMP1B, MPPE1, AP001269.4, IMPA2, ENSG00000266955, TUBB6, SPIRE1, ENSG00000267239, C18orf15, ANKRD20A5P, CYP4F35P, ESCO1, ABHD3, CABLES1, OSBPL1A, SS18, TAF4B, KCTD1, AC090506.1, AC011815.2, ZNF24, ZNF396, INO80C, ENSG00000267140, ENSG00000289891,
GALNT1, RMP24, ENSG00000278986, RPRD1A, ELP2, SLC39A6, ENSG00000288917, SIGLEC15, PSTPIP2, ST8SIA5-DT, ST8SIA5, MYO5B, ME2, ELAC1, ENSG00000267699, MBD2, AC090340.1, ATP8B1, ENSG00000231544, NEDD4L, MALT1, MALT1-AS1, MC4R, ZCCHC2, KDSR,
KDSR-DT, VPS4B, CBLN2, FBXO15, TIMM21, PTGR3, ZNF516-AS1, ZNF236, ZNF236-DT, ENSG00000279433, AC123786.3, ATP9B, CTDP1, CTDP1-DT, AC068473.5, AC021594.2, KCNG2, HSBP1L1, RBFA, AC090360.1, PARD6G-AS1, MIER2, AC010641.2, C2CD4C, MADCAM1,
BSG, ENSG00000267751, RNF126, PTBP1, KISS1R, POLR2E, MIDN, FAM174C, ENSG00000248015, REEP6, TCF3, AC005256.1, KLF16, AC012615.1, CSNK1G2, MKNK2, MIR1227, JSRP1, OAZ1, ENSG00000273734, SPPL2B, LSM7, LINC01775, GADD45B, SLC39A3,
ENSG00000267001, THOP1, ZNF555, ENSG00000288906, TLE6, TLE5, NCLN, NFIC, DOHH, TEKTIP1, PIP5K1C, TJP3, MATK, CREB3L3, ANKRD24, SHD, MPND, SH3GL1, AC011498.3, TIPE1, AC005594.1, ENSG00000290068, PLIN3, KDM4B, SAFB2,
DUS3L, NDUFA11, ENSG00000267740, RANBP3, RANBP3-DT, RFX2-AS1, INSR, ENSG00000267852, PNPLA6, ENSG00000268614, CAMSAP3, PRR36, ELAVL1, ENSG00000289255, CCL25, AC022146.2, CD320, HNRNPM, ENSG00000279827, AC008734.2, LOC124900430, OLFM2, ANGPTL6, PPAN, PPAN-P2RY11,
ICAM4, ICAM5, CDKN2D, SLC44A2, QTRT1, DNM2, CARM1, DOCK6, EPOR, ECSIT, ELOF1, ZNF833P, ZNF823, ZNF700, ENSG00000267179, ZNF433-AS1, ENSG00000257355, ZNF878, ZNF136, ZNF563, ZNF442, ZNF709, ENSG00000269755, ENSG00000196826, ZNF564,
JUNB, DNASE2, AC020934.2, GCDH, FARSA, LYL1, TRMT1, NACC1, IER2, ENSG00000267598, YJU2B, ENSG00000267582, MIR27A, MIR23A, MIR24-2, IL27RA, AC022098.2, MIR1199, PRKACA, AC011509.3, ENSG00000266913, DDX39A, ADGRE3, ZNF333, AKAP8,
AC005785.1, MIR1470, ENSG00000291059, CYP4F36P, KLF2-DT, ENSG00000290070, EPS15L1, CHERP, AC008764.6, SLC35E1, MYO9B, ANKLE1, ANO8, CCDC194, ENSG00000279300, MAP1S, SLC5A5, CCDC124, ARRDC2, MAST3, PIK3R2, ENSG00000268173, LSM4, ISYNA1, AC010335.1,
UBA52, COPE, DDX49, HOMER3, GATAD2A, LPAR2, GMIP, ATP13A1, ZNF93, ZNF682, ZNF737, ZNF714, ZNF708, ZNF724, ZNF254, LINC00662, LINC02987, POP4, PLEKHF1, C19orf12, ENSG00000289030, PDCD5, CEP89, FAAP24, RHPN2,
AC008738.1, CEBPA, CEBPA-DT, CEBPG, PEPD, ENSG00000269811, ENSG00000279971, ZNF599, MIR6887, FXYD5, LSR, USF2, HAMP, CD22, LINC01531, KMT2B, HSPB6, SDHAF1, WDR62, THAP8, POLR2I, ENSG00000279504, CAPNS1, ZNF146, ZNF565,
LINC00665, ZFP82, AC092295.1, ZNF260, ZNF850, ZNF850-DT, ZNF829, ZNF568, ZNF875, ZNF527, ZNF570, ZNF569, ZNF571, ZNF781, WDR87, YIF1B, GGN, SPRED3, RASGRP4, HNRNPL, AC011455.1, CCER2, FBXO27, ZNF780A, AC005614.1,
ENSG00000269749, SERTAD1, AC010271.2, LTBP4, SNRPA, ACTMAP, EGLN2, AXL, B3GNT8, AC243960.3, ENSG00000289298, GSK3A, ENSG00000279539, ERF, ENSG00000268643, ZNF575, KCNN4, ZNF225-AS1, ZNF225, ZNF233, ZNF180, ENSG00000252200, CEACAM16-AS1, CLASRP, ENSG00000267348,
PPP1R37, CKM, PPP1R13L, RTN2, VASP, GIPR, QPCTL, SNRPD2, DMWD, CCDC61, PPP5C, ENSG00000269151, CALM3, PPP5D1P, PTGIR, PRKD2, STRN4, ARHGAP35, ZC3H4, CCDC9, AC008532.1, INAFM1, NAPA, CARD8, CARD8-AS1,
ZNF114, ENSG00000268186, ODAD1, KDELR1, SACK1E, SEC1P, FUT2, FUT1, BCAT2, TULP2, BAX, FTL, LIN7B, CD37, AC011450.1, TEAD2, KASH5, LOC101928295, ALDH16A1, FCGRT, PRR12, SCAF1, BCL2L12, IRF3, MED25,
ENSG00000269352, VRK3, ZNF473, NAPSB, NR1H2, SMIM47, KLKP1, AC063977.6, SIGLECL1, CLDND2, ENSG00000269403, SIGLEC6, ENSG00000268267, ENSG00000269388, LINC01530, FPR1, ZNF432, AC011468.5, ZNF808, ZNF701, ZNF83, LOC122539214, ZNF320, PPP1R12C, BRSK1,
KMT5C, TMEM238, ISOC2, ZNF628, ENSG00000269859, NAT14, SSC5D, ZNF524, ZNF865, ZNF580, U2AF2, ZNF583, ZNF805, ZNF549, ZNF211, ZNF544, ENSG00000283515, A1BG-AS1, ZNF497, ENSG00000268230, ENSG00000269054, RPS5, MIR4754, RNF225, LINC02560,
ENSG00000232098, SH3YL1, ACP1, TMEM18-DT, EIPR1, ENSG00000289136, ALLC, RSAD2, CMPK2, RNF144A, ENSG00000290050, AC007463.1, AC092617.1, ID2, ID2-AS1, AC093904.1, YWHAQ, KLF11, AC104794.2, LOC101929691, SNORA80B, PDIA6, E2F6, LOC100506405, TRIB2,
AC009486.2, RN7SKP168, SMC6, GEN1, RDH14, WDR35, WDR35-DT, LAPTM4A, ENSG00000223734, PUM2, ENSG00000235497, TP53I3, NCOA1, CENPO, PTRHD1, ADCY3, DNAJC27, DNAJC27-AS1, EFR3B, LINC01381, ENSG00000224220, DTNB, RAB10, HADHA, HADHB,
ADGRF3, CIMIP2C, SLC35F6, MAPRE3, AGBL5, CGREF1, ABHD1, GTF3C2, GTF3C2-AS2, ZNF513, PPM1G, MRPL33, FOSL2-AS1, PPP1CB, LOC100505774, RNA5SP90, EHD3, DPY30, ENSG00000288937, YIPF4, PRKD3, PRKD3-DT, ENSG00000290100, PIRAT1, CYP1B1-AS1,
SOS1, COX7A2L, HAAO, ENSG00000288886, AC010883.1, THADA, PPM1B, ENSG00000273106, ENSG00000285542, CALM2, ENSG00000273269, FBXO11, LOC100506235, PPP1R21, ENSG00000272663, CHAC2, RTN4, AC007100.1, PAPOLG, USP34-DT, XPO1, FAM161A, ENSG00000289247, MDH1, WDPCP,
PELI1, LGALSL, ENSG00000223935, ACTR2, ENSG00000273763, LOC105369167, PNO1, DNAAF10, PPP3R1-AS1, AC017083.1, NFU1, AAK1, ANXA4, SNRNP27, AC016700.3, SNRPG, ADD2, MCEE, MPHOSPH10, DYSF, SPR, FBXO41, STAMBP, TET3, AC073046.1,
DCTN1, WDR54, ENSG00000159239, MOGS, AC005041.5, PCGF1, M1AP, HK2, MRPL19, TMEM150A, USP39, C2orf68, ENSG00000229498, ENSG00000232504, CHMP3, ENSG00000290104, ZNF514, ZNF892, ENSG00000289370, AC012307.1, STARD7, ENSG00000204685, TMEM127, SNRNP200, CNNM4,
CNNM3, ENSG00000289135, ANKRD39, ACTR1B, ZAP70, TMEM131, LINC02611, LIPT1, ENSG00000273155, LYG2, REV1, TBC1D8, TBC1D8-AS1, CNOT11, IL18R1, SLC9A2, TSLIG2, ENSG00000272994, FHL2, GCC2, CCDC138, BUB1, LOC105373554, BCL2L11, FBLN7,
SLC20A1, ENSG00000237753, IL1B, DDX18, ENSG00000236255, INSIG2, TMEM37, TMEM177, PTPN4, CLASP1, TSN, GYPC, ERCC3, AC068282.1, MAP3K2, IWS1, LIMS2, GPR17, PLEKHB2, ZEB2, TEX41, ORC4, MBD5, CACNB4, NR4A2,
ACVR1, PKP4, WDSUB1, BAZ2B-AS1, BAZ2B, BBS5, ENSG00000251569, PPIG, METTL5, TLK1, CYBRD1, SLC25A12, METAP1D, DLX2, DLX2-DT, PDK1, ENSG00000225205, MAP3K20, CDCA7, ENSG00000280414, GPR155, ENSG00000226853, WIPF1, CHRNA1, HNRNPA3,
AC079305.3, MIR4444-1, IFT70A, RBM45, PRKRA, PJVK, MIR4437, ENSG00000289389, NUP35, FAM171B, ENSG00000227227, HIBCH, MFSD6, MYO1B, MYO1B-AS1, NABP1, ENSG00000288900, HECW2, COQ10B, HSPE1, BOLL, SGO2, BZW1, BZW1-AS1, ORC2,
ENSG00000183308, ALS2, BMPR2, ENSG00000289490, ICA1L, NBEAL1, ENSG00000289294, NRP2, ENSG00000229647, PLEKHM3, PTH2R, RPE, ATIC, MREG, LOC107985984, RPL37A, RPL37A-DT, RUFY4, CXCR2, PNKD, BCS1L, ZNF142, CNPPD1, ENSG00000290093, ABCB6,
TUBA4B, ASIC4, CT75, FARSB, AP1S3, CUL3, IRS1, AC010735.2, COL4A3, MFF, MFF-DT, AGFG1, SCYGR10, ENSG00000290097, SP110, CAB39, GPR55, NUCLEOLIN, ENSG00000289018, MIR1244-1, COPS7B, DIS3L2, CHRNG, ENSG00000237126, GIGYF2,
INPP5D, ATG16L1, ARL4C, AC093915.1, ACKR3, AC112721.2, LRRFIP1, UBE2F, SCLY, KLHL30, HES6, HDAC4, HDAC4-AS1, CROCC2, MTERF4, ENSG00000289253, PASK, PPP1R7, HDLBP, LOC105373973, THAP4, ATG4B, ENSG00000233806, AL034548.1, SOX12,
SNPH, SIRPB2, SIRPB1, ENSG00000260861, LOC100289473, STK35, SNRPB, ZNF343, ENSG00000256566, ENSG00000241690, C20orf141, PTPRA, UBOX5-AS1, UBOX5, FASTKD5, SLC4A11, AL109976.1, LINC01730, PANK2, ENSG00000229539, RNF24, TRMT6, MCM8, ENSG00000286235, CRLS1,
MCM8-AS1, FERMT1, ENSG00000182621, BTBD3-AS1, ESF1, NDUFAF5, KIF16B, ZNF133, DZANK1, POLR3F, LINC00652, LCDR, NAA20, RN7SL690P, XRN2, AL117332.1, CD93, ENSG00000279164, NXT1, GZF1, NAPB, CST3, ENSG00000232200, DUSP15, HCK,
TM9SF4, POFUT1, PLAGL2, KIF3B, ENSG00000287850, ASXL1, ENSG00000286311, LOC101929698, MAPRE1, SNTA1, NECAB3, AL121906.1, PXMP4, RALY, EIF2S2, ASIP, DYNLRB1, TP53INP2, GGT7, GDF5, CEP250, ENSG00000230155, SPAG4, CPNE1, RBM12,
SLA2, MTCL2, SRC, CTNNBL1, TTI1, RPRD1B, TGM2, SNHG11, SNORA71E, RN7SL116P, SACK1D, L3MBTL1, FITM2, TTPAL, SERINC3, ADA, STK4-DT, PIGT, DNTTIP1, WFDC3, ACOT8, ZSWIM3, CTSA, NEURL2, PCIF1,
NCOA5, CD40, LOC124904917, ZNF334, LOC100131496, ZMYND8, ENSG00000289848, LINC00494, AL035106.1, ARFGEF2, CSE1L, CSE1L-DT, STAU1, KCNB1, SPATA2, CEBPB, CEBPB-AS1, LINC01270, DPM1, MOCS3, PFDN4, AURKA, CSTF1, PMEPA1, ENSG00000291067,
VAPB, ENSG00000225806, CTSZ, SYCP2, FAM217B, ENSG00000228340, SS18L1, ENSG00000130703, ADRM1, ENSG00000273812, ENSG00000289634, AL357033.1, ENSG00000277496, OGFR, OGFR-AS1, TCFL5, SLC17A9, NKAIN4, ARFGAP1, FNDC11, RTEL1-TNFRSF6B, RTEL1, DNAJC5, OPRL1, RGS19,
LKAAEAR1, PCMTD2, HSPA13, LOC105372738, MIR99AHG, AP000477.2, AP001596.1, RWDD2B, ENSG00000156273, SCAF4, OLIG1, AP000282.1, ENSG00000223799, IL10RB, IFNAR1, ENSG00000289238, IFNGR2, CRYZL1, ITSN1, SLC5A3, MRPS6, ENSG00000272657, CBR3, CBR3-AS1, HLCS-AS1,
RNU6-696P, AP001429.1, DYRK1A, AP001437.1, AP001437.2, ENSG00000289404, ERG, AF129408.1, MX1, ZBTB21, AP001625.2, RRP1, ENSG00000289546, SLC19A1, ENSG00000288885, COL6A1, AP001469.3, MCM3AP, YBEY, LOC128092249, DIP2A, PRMT2, IL17RA, HDHD5, HDHD5-AS1,
PEX26, AC016027.1, ENSG00000288683, DGCR2, AC004471.1, TBX1, GNB1L, RTL10, MIR185, TRMT2A, RANBP1, SNORA77B, PRODHLP, TMEM191A, THAP7, THAP7-AS1, LRRC74B, ENSG00000206145, ENSG00000290799, BCRP2, SDF2L1, ENSG00000289564, ENSG00000228161, IGLV8-61, IGLV1-51,
IGLV9-49, IGLV1-40, ZNF280B, IGLV3-25, AC244250.1, IGLV2-8, MIR650, RSPH14, LOC124900476, VPREB3, GGT5, KIAA1671, LRP5L, TFIP11, TFIP11-DT, ENSG00000226912, Z99774.1, MIATNB, ENSG00000276991, ENSG00000289489, PITPNB, ENSG00000277460, HSCB, CHEK2, CCDC117,
XBP1, Z93930.3, ZNRF3, RHBDD3, EWSR1, GAS2L1, NIPSNAP1, ASCC2, MTMR3, ENSG00000279699, CASTOR1, RNF215, ENSG00000237977, AC005005.3, DRG1, EIF4ENIF1, AL096701.4, SFI1, YWHAH, YWHAH-AS1, FBXO7, HMGXB4, TOM1, AL008635.1, Z82244.2,
Z82244.1, MCM5, APOL6, NCF4, CSF2RB, CSF2RBP1, KCTD17, ENSG00000231467, IL2RB, ENSG00000235237, ENSG00000272694, GGA1, LGALS1, TRIOBP, GCAT, MICALL1, SOX10, MAFF, PLA2G6, KCNJ4, GTPBP1, RPS19BP1, GRAP2, TMA7B, ENSG00000261202,
ADSL, ENSG00000284431, SGSM3, EP300, MIR1281, ACO2, DESI1, XRCC6, CCDC134, SMIM45, SEPTIN3, NAGA, Z99716.2, NFAM1, POLDIP3, Z93241.1, RNU12, A4GALT, ARFGAP3, TTLL1, Z82214.1, PARVG, LINC00229, PRR5-ARHGAP8, NUP50,
NUP50-DT, SIRAL2, ATXN10, WNT7B, LOC730668, ENSG00000235159, ENSG00000289044, GTSE1, GTSE1-DT, TRMU, TRCR1, MIR3667HG, ENSG00000226954, BRD1, AL117328.2, ZBED4, ALG12, CRELD2, BX539320.1, MLC1, MOV10L1, TUBGCP6, ENSG00000288871, MAPK12, CR559946.2,
DENND6B, U62317.2, ENSG00000273272, ENSG00000289947, CHKB, CHKB-DT, ARSA, ENSG00000289244, CRBN, ENSG00000144455, BHLHE40, BHLHE40-AS1, ARL8B, TADA3, ARPC4, ARPC4-TTLL3, TTLL3, CRELD1, PRRT3-AS1, PRRT3, FANCD2, ENSG00000291078, BRK1, VHL, ENSG00000272410,
VGLL4, RAF1, NUP210, HDAC11, HDAC11-AS1, CHCHD4, TMEM43, XPC, LSM3, AC090945.1, RFTN1, TBC1D5, LOC105376975, SATB1, RAB5A, EFHB, UBE2E2, NGLY1, EOMES, CMC1, AZI2, ZCWPW2, ENSG00000283563, ZNF860, CNOT10,
TRANK1, MLH1, EPM2AIP1, VILL, XYLB, ACVR2B-AS1, CSRNP1, AC092053.2, ENSG00000223797, ZNF620, ZNF621, AC099541.1, CTNNB1, SS18L2, ENSG00000289558, NKTR, GASK1A, ANO10, ABHD5, ENSG00000288703, CCR2, ENSG00000236409, SCAP, ZNF589, PLXNB1,
TREX1, SLC26A6, CELSR3, PRKAR2A, PRKAR2A-AS1, P4HTM, LOC124909376, MIR425, MIR191, QRICH1, ENSG00000290315, QARS1, USP19, CCDC71, KLHDC8B, C3orf62, RHOA, TCTA, ENSG00000290318, NICN1, ENSG00000283189, BSN, BSN-DT, MST1, AMIGO3,
MIR5193, ENSG00000232352, MIR6872, HYAL3, NAA80, RASSF1-AS1, LOC101928965, AC096920.1, MANF, ENSG00000288988, RAD54L2, TEX264, LOC124906237, ABHD14B, ABHD14A-ACY1, ABHD14A, ACY1, POC1A, PHF7, BAP1, NT5DC2, UQCC5, ITIH1, MIR8064, SFMBT1,
ENSG00000280417, AC097015.1, TKT, DCP1A, CHDH, IL17RB, CCDC66, AC097358.2, FLNB, DNASE1L3, ABHD6, PXK, THOC7, MITF, MIR1284, LOC105377155, CCDC137P1, NSUN3, DHFR2, RIOX2, CPOX, ENSG00000244153, LINC00973, TBC1D23, AC129803.1
